Plasmodium Thrombospondin relate anonymous protein (Plasm TRAP)
Therapeutic Target Database, clinical trial target

Gene: Plasm TRAP
Synonyms: Thrombospondin-related anonymous protein
Function: A type 1 membrane protein that possesses multiple adhesive domains in its extracellular region. Essential for sporozoite motility and for liver cell invasion. 

Drugs by highest clinical status
Phase 2: PlaMavax
